Organism: Xenopus laevis
Source: Gene Ontology annotations
Aspect: biological process
Evidence codes: ISS sequence or structural similarity

Genes annotated directly (1):
- atat1.S (alpha tubulin acetyltransferase 1 S homeolog): acts upstream of or within, ISS

GO term: alpha-tubulin acetylation
The addition of an acetyl group to the lysine 40 residue of alpha-tubulin.
Identifier: GO:0071929
Parent terms: is a internal peptidyl-lysine acetylation
